Structure: outflow tract endocardial tube
Species: Mus musculus
Database: Alliance of Genome Resources curated wild-type expression
Identifier: EMAPA:16348
Parent terms: is a endocardial tube; part of outflow tract
Aspect: anatomical structure

Genes expressed here (21):
- Hand2 (heart and neural crest derivatives expressed 2): (TS15, RNA in situ) PMID:10393122
- Notch1 (notch 1): (TS15, immunohistochemistry) PMID:17685488; (TS17, immunohistochemistry) PMID:17685488
- Tmsb4x (thymosin, beta 4, X chromosome): (TS16, RNA in situ) PMID:14516662
- Nfatc1 (nuclear factor of activated T cells, cytoplasmic, calcineurin dependent 1): (TS12, immunohistochemistry) PMID:9515964
- Mtus1 (mitochondrial tumor suppressor 1): (TS15, RNA in situ) PMID:24288149; (TS17, RNA in situ) PMID:24288149
- Tbx20 (T-box 20): (TS13, RNA in situ) PMID:14550786; (TS14, RNA in situ) PMID:14550786
- Tbx2 (T-box 2): (TS15, RNA in situ) PMID:15042700; (TS14, RNA in situ) PMID:15042700
- Fn1 (fibronectin 1): (TS15, RNA in situ) PMID:20807571
- Cyp26a1 (cytochrome P450, family 26, subfamily a, polypeptide 1): (TS13, RNA in situ) PMID:11520679; (TS14, RNA in situ) PMID:11520679
- Ackr3 (atypical chemokine receptor 3): (TS17, RNA in situ) PMID:21246655
- Ccdc117 (coiled-coil domain containing 117): (TS15, RNA in situ) PMID:30742009
- Ltbp1 (latent transforming growth factor beta binding protein 1): (TS13, immunohistochemistry) PMID:9931372
- Hey2 (hairy/enhancer-of-split related with YRPW motif 2): (TS15, RNA in situ) PMID:17685488
- Myzap (myocardial zonula adherens protein): (TS14, RNA in situ) PMID:20093627
- Tnc (tenascin C): (TS15, knock-in reporter) PMID:12823230
- Tgfb1 (transforming growth factor, beta 1): (TS17, RNA in situ) PMID:7687212; (TS14, RNA in situ) PMID:7687212
- Crip2 (cysteine rich protein 2): (TS17, immunohistochemistry) PMID:21601656
- Gja5 (gap junction protein, alpha 5): (TS15, RNA in situ) PMID:15042700
- Nog (noggin): (TS15, knock-in reporter) PMID:17218603
- Tll1 (tolloid-like): (TS17, RNA in situ) PMID:10331975
- Nkx2-5 (NK2 homeobox 5): (TS17, immunohistochemistry) PMID:22826212
